NME4 (Homo sapiens): relations recorded in curated interaction databases

NME4 interacts with AARS2 (BioGRID) [PMID 34079125]; ABHD10 (BioGRID) [PMID 27499296]; ABHD11 (BioGRID) [PMID 27499296]; ABI2 (IntAct/BioGRID) [PMID 32296183]; ABTB2 (BioGRID) [PMID 33961781]; ACAD9 (BioGRID) [PMID 32877691]; ACP6 (BioGRID) [PMID 27499296]; AGT (IntAct) [PMID 32814053]; AIRIM (IntAct/BioGRID) [PMID 32296183]; APEX1 (BioGRID) [PMID 28986522]; ARMC7 (IntAct/BioGRID) [PMID 32296183]; ATP5F1E (BioGRID) [PMID 27499296]; ATPAF2 (IntAct/BioGRID) [PMID 32296183]; ATXN1 (IntAct) [PMID 32814053]; AUH (BioGRID) [PMID 32877691]; AURKAIP1 (IntAct/BioGRID) [PMID 29568061]; BMI1 (BioGRID) [PMID 24457600]; BRK1 (IntAct) [PMID 32814053]; C14orf119 (IntAct/BioGRID) [PMID 32296183]; C1QBP (BioGRID) [PMID 27499296, 32877691]; C8orf82 (BioGRID) [PMID 32877691]; CABP2 (IntAct/BioGRID) [PMID 32296183]; CABP5 (IntAct/BioGRID) [PMID 32296183]; CCDC102B (IntAct/BioGRID) [PMID 32296183]; CCDC57 (IntAct/BioGRID) [PMID 32296183].
NME4 interacts with CCDC90B (BioGRID) [PMID 32877691]; CD274 (BioGRID) [PMID 32941674]; CD79A (IntAct/BioGRID) [PMID 28514442, 33961781]; CDKN2D (IntAct/BioGRID) [PMID 32296183]; CFAP206 (IntAct/BioGRID) [PMID 32296183]; CHCHD2 (BioGRID) [PMID 27499296]; CIB1 (IntAct/BioGRID) [PMID 32296183]; CIB3 (IntAct/BioGRID) [PMID 32296183]; CIDEB (IntAct/BioGRID) [PMID 32296183]; CLNK (IntAct/BioGRID) [PMID 25814554]; CLPP (BioGRID) [PMID 31056398, 32628020]; COL8A1 (BioGRID) [PMID 33961781]; COX6A1 (BioGRID) [PMID 27499296]; COX8A (BioGRID) [PMID 34079125]; CPA2 (IntAct/BioGRID) [PMID 28514442]; CPA5 (IntAct/BioGRID) [PMID 28514442, 33961781]; CRYZ (BioGRID) [PMID 32877691]; CS (BioGRID) [PMID 32877691, 34079125]; CYCS (BioGRID) [PMID 27499296]; DDRGK1 (BioGRID) [PMID 32807901]; DDX28 (BioGRID) [PMID 32877691]; DHX30 (BioGRID) [PMID 32877691]; DKK3 (IntAct/BioGRID) [PMID 28514442, 33961781]; DNAJC15 (BioGRID) [PMID 33957083]; DNAJC19 (BioGRID) [PMID 33957083].
NME4 interacts with DTX2 (IntAct/BioGRID) [PMID 32296183]; ECH1 (BioGRID) [PMID 27499296]; ESR2 (BioGRID) [PMID 29509190]; EXD2 (BioGRID) [PMID 32877691]; FASTKD2 (BioGRID) [PMID 32877691]; FASTKD3 (BioGRID) [PMID 32877691]; FASTKD5 (BioGRID) [PMID 32877691]; FBP1 (BioGRID) [PMID 32041737]; FHIP1B (IntAct) [PMID 34882091]; FHIP2B (IntAct) [PMID 34882091]; FZR1 (BioGRID) [PMID 33306668]; GATC (IntAct/BioGRID) [PMID 28514442, 33961781]; GATD3 (BioGRID) [PMID 32877691]; GFM1 (BioGRID) [PMID 32877691]; GFM2 (BioGRID) [PMID 32877691]; GLRX5 (BioGRID) [PMID 27499296]; GOLPH3 (BioGRID) [PMID 27499296]; GRSF1 (BioGRID) [PMID 23473034, 29395067, 32877691]; HBD (IntAct) [PMID 32814053]; HDAC7 (IntAct/BioGRID) [PMID 32296183]; HINT2 (BioGRID) [PMID 32877691]; HLA-A (IntAct) [PMID 34591642]; HNRNPH1 (BioGRID) [PMID 26760575]; HSCB (BioGRID) [PMID 33957083]; HSF1 (BioGRID) [PMID 36339263].
NME4 interacts with HSF2BP (IntAct/BioGRID) [PMID 32296183]; HSPA9 (BioGRID) [PMID 33957083]; HSPD1 (IntAct/BioGRID) [PMID 29568061]; HTT (IntAct/BioGRID) [PMID 23275563, 32814053]; IMMP1L (IntAct/BioGRID) [PMID 31617661]; IMMP2L (IntAct/BioGRID) [PMID 31617661]; ISOC2 (BioGRID) [PMID 27499296]; ITGB8 (IntAct/BioGRID) [PMID 26186194, 28514442, 33961781]; KLKB1 (IntAct) [PMID 32814053]; LACTB (BioGRID) [PMID 27499296]; LMO4 (IntAct/BioGRID) [PMID 32296183]; LONP1 (BioGRID) [PMID 32877691]; LPL (IntAct) [PMID 32814053]; LRP1 (IntAct/BioGRID) [PMID 28514442, 33961781]; LRPPRC (BioGRID) [PMID 32877691]; LRRK2 (IntAct) [PMID 31046837]; LSM8 (BioGRID) [PMID 21988832]; MCU (BioGRID) [PMID 32877691]; MCUB (BioGRID) [PMID 32877691]; MCUR1 (BioGRID) [PMID 32877691]; MDH2 (BioGRID) [PMID 32877691]; METTL15 (BioGRID) [PMID 32877691]; METTL17 (BioGRID) [PMID 32877691]; MGST3 (IntAct) [PMID 29568061]; MIPEP (BioGRID) [PMID 27499296].
NME4 interacts with MKRN3 (IntAct/BioGRID) [PMID 32296183]; MLH1 (IntAct/BioGRID) [PMID 32296183]; MMP26 (IntAct/BioGRID) [PMID 28514442]; MOV10 (BioGRID) [PMID 22658674]; MRM1 (BioGRID) [PMID 29568061]; MRPL11 (BioGRID) [PMID 32877691]; MRPL58 (IntAct/BioGRID) [PMID 20186120, 32877691]; MRPS12 (BioGRID) [PMID 32877691]; MRPS26 (BioGRID) [PMID 32877691]; MRRF (BioGRID) [PMID 32877691]; MTERF3 (BioGRID) [PMID 32877691]; MTFMT (BioGRID) [PMID 32877691]; MTG2 (BioGRID) [PMID 32877691]; MTIF2 (BioGRID) [PMID 32877691]; MTIF3 (BioGRID) [PMID 32877691]; MTNAP1 (BioGRID) [PMID 32877691]; MTRES1 (BioGRID) [PMID 32877691]; MTRF1 (BioGRID) [PMID 32877691]; MTRF1L (BioGRID) [PMID 32877691]; MTRFR (BioGRID) [PMID 32877691]; MUTYH (BioGRID) [PMID 27499296]; NGRN (BioGRID) [PMID 32877691]; NME1 (IntAct/BioGRID/HPRD) [PMID 16189514, 25416956, 31515488, 32296183, 33961781]; NME2 (BioGRID) [PMID 21988832, 27499296, 33961781]; NME3 (IntAct/BioGRID) [PMID 27499296, 28514442, 33961781].
NME4 interacts with NME7 (IntAct/BioGRID) [PMID 32296183]; NRDC (BioGRID) [PMID 27499296]; NT5DC2 (BioGRID) [PMID 27499296]; NUDCD1 (IntAct) [PMID 29021621]; NUTF2 (IntAct/BioGRID) [PMID 32296183]; NXF1 (IntAct/BioGRID) [PMID 22658674, 32296183]; OTC (BioGRID) [PMID 32877691]; OXCT2 (BioGRID) [PMID 27499296]; PACSIN1 (IntAct) [PMID 32814053]; PARL (IntAct/BioGRID) [PMID 31617661]; PAXIP1 (BioGRID) [PMID 22990118]; PDHA1 (BioGRID) [PMID 34079125]; PDK1 (IntAct/BioGRID) [PMID 29568061]; PFDN5 (BioGRID) [PMID 33961781]; PITRM1 (BioGRID) [PMID 27499296]; PLPBP (BioGRID) [PMID 27499296]; PMPCA (BioGRID) [PMID 27499296, 32877691]; PMPCB (BioGRID) [PMID 27499296, 32877691]; POLDIP2 (BioGRID) [PMID 27499296]; POLR1C (IntAct/BioGRID) [PMID 32296183]; PRNP (BioGRID) [PMID 36543142]; PSMB1 (IntAct/BioGRID) [PMID 32296183]; RAF1 (BioGRID) [PMID 36244648]; RHOG (BioGRID) [PMID 31871319]; RPUSD3 (BioGRID) [PMID 32877691].
NME4 interacts with RPUSD4 (BioGRID) [PMID 32877691]; SCGB2A2 (BioGRID) [PMID 33961781]; SLIRP (BioGRID) [PMID 32877691]; SNCA (IntAct) [PMID 32814053]; SNRNP70 (BioGRID) [PMID 29802200]; SOCS3 (BioGRID) [PMID 21988832]; SPG21 (IntAct/BioGRID) [PMID 32296183]; SSBP1 (BioGRID) [PMID 32877691]; SUFU (IntAct) [PMID 32296183]; SURF1 (BioGRID) [PMID 32877691]; SUV39H2 (IntAct/BioGRID) [PMID 23455924]; TACO1 (BioGRID) [PMID 32877691]; TARDBP (IntAct) [PMID 32814053]; TBRG4 (BioGRID) [PMID 32877691]; TEFM (BioGRID) [PMID 32877691]; TERF2 (BioGRID) [PMID 20811636]; TFAM (BioGRID) [PMID 32877691]; TIMM50 (BioGRID) [PMID 27499296]; TMEM25 (IntAct/BioGRID) [PMID 28514442, 33961781]; TMEM70 (BioGRID) [PMID 32877691]; TNFSF8 (IntAct/BioGRID) [PMID 28514442]; TNS4 (IntAct/BioGRID) [PMID 25814554]; TOR1A (IntAct) [PMID 32814053]; TP53 (BioGRID) [PMID 25144556]; TPP1 (IntAct/BioGRID) [PMID 28514442, 33961781].
NME4 interacts with TRAP1 (BioGRID) [PMID 34079125]; TRAPPC2 (IntAct/BioGRID) [PMID 32296183]; TRAPPC2B (BioGRID) [PMID 32296183]; TRIM67 (BioGRID) [PMID 36215168]; TRIP13 (IntAct/BioGRID/HPRD) [PMID 16189514, 32296183]; TRMT61B (IntAct/BioGRID) [PMID 29568061]; TRUB2 (BioGRID) [PMID 32877691]; TSFM (BioGRID) [PMID 27499296, 32877691]; TSPYL6 (IntAct/BioGRID) [PMID 28514442, 33961781]; TSSK3 (IntAct/BioGRID) [PMID 32296183]; TTC19 (IntAct/BioGRID) [PMID 32296183]; TUB (BioGRID) [PMID 33961781]; TUFM (BioGRID) [PMID 32877691]; UBL5 (IntAct/BioGRID) [PMID 32296183]; UQCRFS1 (BioGRID) [PMID 33961781]; USP32 (IntAct/BioGRID) [PMID 28514442, 33961781]; VHL (IntAct) [PMID 32814053]; VSIG4 (IntAct/BioGRID) [PMID 28514442]; VWA8 (BioGRID) [PMID 32877691]; YBEY (IntAct/BioGRID) [PMID 28514442, 33961781]; ZBTB16 (IntAct/BioGRID) [PMID 32296183]; ZC3H18 (BioGRID) [PMID 29298432]; ZNG1B (BioGRID) [PMID 33961781].